Organism: Homo sapiens
Source: miEAA, GO Annotations mature

microRNAs (2):
- hsa-miR-15b-5p
- hsa-miR-16-5p

microRNA set: negative regulation of trophoblast cell migration (GO:1901164)
